ZNF214 (zinc finger protein 214)
Homo sapiens, ChEA3 tissue library, pancreas

Content: genes co-expressed with the factor in samples of this tissue

Co-expressed genes (300):
ELMOD2, THAP9, FPGT, YIPF1, CSTF2T, ZNF322, SC5D, CNMD, LYSMD1, TMTC3, ARMH4, RP4-665N4.4, ZNF627, RP11-266K4.1, OR8T1P, BBS10, SMIM2, ZSCAN23, SPART, PPP1R8, EXD2, HSDL1, THNSL1, RNF121, ARL6,
PIGV, LRFN5, IFT46, CAND1, ZNF45, WLS, HSD3BP5, GRAMD1C, CDC42, AGL, ZNF143, RAG1, RP11-554D14.4, RIMKLA, SSR2, PEX11A, ZNF260, LRRC74A, HSD3B2, GOLGA8CP, ANKRD46, TCAIM, GSKIP, TVP23C-CDRT4, DCTN5,
GHITM, NARS2, CTD-2331H12.5, ARFIP1, MORF4L1, KBTBD3, ARL14EP, TMBIM6, TTC4, HHAT, TMEM183A, CTNNB1, UBTD2, GYS2, KBTBD7, ATXN7L3B, RP11-113D6.10, CFAP206, NSMCE3, SELENOF, GPR19, INCA1, GLOD4, MIS12, ASB7,
AAGAB, PIGK, HNRNPC, OR4A40P, PHTF1, UBFD1, BCL2L10, GGPS1, IFT70B, CRYZ, SRP54, COPZ1, ZNF354C, ZNF770, TRMT1L, CD164, TLCD4-RWDD3, MAGEL2, ACADM, TMEM263, KLHL9, ZNF607, DPY19L4, MINPP1, UNC119B,
TRIT1, COPB2, TMX2P1, TRPC4, PEX19, TDRD5, SIRAL1, HSD17B4, POLR2B, RPS27P25, AC133551.1, ZNF132, PUS3, RP11-113C12.8, BTF3P14, ZSCAN32, C11orf52, BTBD8, TMEM254, SLC19A2, NELL1, APH1B, AC241377.1, SRP9, SCCPDH,
ARL1, RP11-129O7.2, DRC10, B4GALT6, SLC30A6, OR5BK1P, NKAIN1, ZNF468, RPL23AP67, RP4-657E11.10, TRIM68, DYRK3, ZNF420, DCTN2, POLR2M, GMCL1, EHHADH, ABHD13, RAG2, RLIG1, C1orf74, PPP4R2, RP11-195C7.3, C11orf65, PLRG1,
VCP, KLHL12, GPBP1L1, CDIPTOSP, RP11-554D14.2, SMARCAD1, LIPJ, CCDC70, ALS2, EML1, ATF1, RNF2, TCTN3, ZNF174, FNBP1L, NDUFS5P2, CCDC121, PARS2, HIF1AN, DAB1, MFAP3, SPATA45, DCLRE1A, RPRD1A, RPL12P30,
ZFP2, ZNF14, PRXL2A, COQ10A, COPB1, OR7E26P, RPL21P9, CASD1, GABRA5, RP11-453E17.3, EXOC6, ZNF84, RP11-348H3.5, CTA-253N17.1, HIGD1AP8, RSL24D1, TM9SF3, TRUB1, CAB39L, WSB2, ZNF616, RP11-368J21.3, IFTAP, PLPPR5, BTRC,
CDADC1, C1orf141, G3BP2, BEND5, CREM, CCDC92B, ZNF572, UBE2E1, PIH1D2, AC007562.1, RPL41, RP1-144C9.2, ZNF204P, NRAS, PSAP, OXGR1, MICU2, RP11-505K9.3, TMTC4, SPAST, YTHDF3, ZNF491, DYNLRB2, LRRC42, TP53TG3F,
HSPE1P2, NOMO1, FDXACB1, ATP7A, CLP1, RP11-289I10.2, RIC8B, HTATIP2, CTD-2028E8.1, UBE2W, C10orf88, KLHL7, AC096649.1, FANK1, RP11-1281K21.3, IST1, RP11-835E18.4, RP11-809H16.3, RP11-363H12.1, SYDE2, GGTA2P, ENTPD7, CBLN1, PDCL, AP000889.2,
CBX3P8, DCAF4L2, RP11-700P18.2, CAMK2D, SLC25A24, MYOZ1, LRRC49, ATP5MC2, CLCN3, DPPA3P1, OR7E37P, TMEM64, RTCB, POLR3B, RP11-609L23.2, TMED10, CIR1P3, ADAM20, SCGB1D2, ANKMY2, RP11-119H12.1, FHP1, TMEM87A, HSD3BP4, ETNK1,
SIKE1, NDUFAF1, SCP2, RP11-401F2.2, KLHL1, COX8C, OR7E47P, ADH5, IGBP1P1, NR1H4, NUDT12, AC007551.2, INTS7, GNS, ELOVL4, KLHL13, ACOT4, TRIM23, SFTPD, RP11-158I9.1, RP5-1065J22.4, SEC22B, C20orf202, AC007389.2, AC083863.5
